Organism: Homo sapiens
Source: miEAA, GO Annotations indirect mature

microRNAs (24):
- hsa-miR-548n
- hsa-miR-4804-3p
- hsa-miR-215-5p
- hsa-miR-27b-3p
- hsa-miR-491-3p
- hsa-miR-6737-3p
- hsa-miR-125b-5p
- hsa-miR-4666b
- hsa-miR-3140-3p
- hsa-miR-218-5p
- hsa-miR-8485
- hsa-miR-6889-3p
- hsa-miR-192-5p
- hsa-miR-636
- hsa-miR-654-3p
- hsa-miR-548t-5p
- hsa-miR-5008-3p
- hsa-miR-335-5p
- hsa-miR-3977
- hsa-miR-4720-3p
- hsa-miR-4643
- hsa-miR-7157-3p
- hsa-miR-548az-5p
- hsa-miR-26b-5p

microRNA set: vitamin D catabolic process (GO:0042369)
